# negative regulation of gene expression epigenetic

Organism: Homo sapiens
Source: miEAA, miRPathDB GO Biological process mature

microRNAs (42):
- hsa-let-7a-2-3p
- hsa-let-7c-5p
- hsa-let-7g-3p
- hsa-miR-100-5p
- hsa-miR-101-3p
- hsa-miR-103a-3p
- hsa-miR-126-3p
- hsa-miR-138-5p
- hsa-miR-153-3p
- hsa-miR-155-5p
- hsa-miR-15a-5p
- hsa-miR-15b-5p
- hsa-miR-181c-5p
- hsa-miR-193b-3p
- hsa-miR-195-5p
- hsa-miR-199a-3p
- hsa-miR-200b-3p
- hsa-miR-200c-3p
- hsa-miR-218-5p
- hsa-miR-29a-3p
- hsa-miR-29c-5p
- hsa-miR-300
- hsa-miR-34a-5p
- hsa-miR-34c-5p
- hsa-miR-3686
- hsa-miR-369-5p
- hsa-miR-421
- hsa-miR-424-5p
- hsa-miR-449a
- hsa-miR-449b-5p
- hsa-miR-4666a-3p
- hsa-miR-484
- hsa-miR-487b-3p
- hsa-miR-548ae-3p
- hsa-miR-548ah-3p
- hsa-miR-548aj-3p
- hsa-miR-548am-3p
- hsa-miR-548aq-3p
- hsa-miR-548j-3p
- hsa-miR-548x-3p
- hsa-miR-877-3p
- hsa-miR-92a-3p
